557gene litte list, dataset: c31f4fef2910f4f501a50c2946dd22d9
Homo sapiens, Enrichr library Enrichr Users Contributed Lists 2020

Set type: gene lists contributed by users
Resource: https://maayanlab.cloud/Enrichr

Genes (9):
- UNC5D (unc-5 netrin receptor D)
- ALG10B (ALG10 alpha-1,2-glucosyltransferase B)
- NDUFA10 (NADH:ubiquinone oxidoreductase subunit A10)
- NFATC2 (nuclear factor of activated T cells 2)
- ALG10 (ALG10 alpha-1,2-glucosyltransferase)
- NALCN (sodium leak channel, non-selective)
- CALB2 (calbindin 2)
- HIVEP2 (HIVEP zinc finger 2)
- ZSWIM5 (zinc finger SWIM-type containing 5)
